Organism: Homo sapiens
Source: KEA3, PhosphoNetworks.rawKSI library
Content: substrates found on protein microarrays (PhosphoNetworks)

Substrates (81):
ABI2, AFDN, ANKS1A, ASAP3, ATF6, BAX, BFAR, BMX, CCNQ, CD99L2, CHGB, CKM, CNOT10, CRIP2, CSDC2, CSRP1, CSRP3, EIF2AK2, EIF4A3, EIF4B, EIF4H, ENO1, ETS1, EXOSC1, FIP1L1,
GCNA, GPBP1L1, HCLS1, HES6, HIRIP3, KHDC4, LIG1, LINC00471, LMX1B, LRRFIP1, LZTFL1, MAGEA12, MDM2, MDM4, MED4, MEOX1, MLX, MTA1, NIPBL, NOC2L, NRIP2, NUCLEOLIN, OTUD7B, PHAX, PHF1,
PIR, PLG, PPIE, R3HDM2, RBM17, RBM46, RGCC, RPA2, RPS20, SNRNP70, SNUPN, SOX10, SP100, SRSF2, TBX20, TERF2IP, TPI1, TRIM61, TSC22D3, U2AF1, UTP18, XPA, XRCC4, ZC3H7A, ZDHHC5,
ZHX1, ZMYM3, ZNF428, ZRANB2, ZSCAN18, ZYX

Kinase: PRKCI (protein kinase C iota)
